Organism: Mus musculus
Source: CellMarker 2.0
Tissue: Cartilage
Condition: normal

Marker genes (9):
- Cxcl12 (C-X-C motif chemokine ligand 12): experiment (PMID 35179487)
- Ly6a (lymphocyte antigen 6 family member A): experiment (PMID 35179487)
- Lepr (leptin receptor): experiment (PMID 35179487)
- Itgav (integrin alpha V): experiment (PMID 35179487)
- Eng (endoglin): experiment (PMID 35179487)
- Pdgfrb (platelet derived growth factor receptor, beta polypeptide): experiment (PMID 35179487)
- Pdgfra (platelet derived growth factor receptor, alpha polypeptide): experiment (PMID 35179487)
- Grem1 (gremlin 1, DAN family BMP antagonist): experiment (PMID 35179487)
- Cd200 (CD200 molecule): experiment (PMID 35179487)

Cell type: Skeletal stem and progenitor cell (SSPC), Cartilage
Papers: Hypertrophic chondrocytes serve as a reservoir for marrow-associated skeletal stem and progenitor cells, osteoblasts, and adipocytes during skeletal development. eLife 2022 (PMID 35179487)
